valvula cerebelli
Danio rerio, ZFIN single-gene phenotypes, by affected structure or process

Brain structure which is caudally attached to the rostral medulla oblongata and extends into the tectal ventricle. The valvula cerebelli consists of a granular and a molecular layer along with aggregations of large Purkinje and eurydendroid cells and is uniquely present in ray-finned fishes. From Neuroanatomy of the Zebrafish Brain.

Identifier: ZFA:0000603
Synonyms: valvula cerebellum
Parent terms: is a anatomical entity; is a multi-tissue structure; part of cerebellum
Child terms with annotated genes: medial valvula cerebelli (1); lateral valvula cerebelli (1); granular layer valvula cerebelli (10); molecular layer valvula cerebelli (2); Purkinje cell layer valvula cerebelli (17); eurydendroid cell (2)
Aspect: zebrafish anatomy

Genes whose perturbation gives this phenotype (4):
- nde1 (nudE neurodevelopment protein 1): (decreased size) nde1<zf3784/zf3784> (TU) ZDB-PUB-220305-9
- pomt2 (protein-O-mannosyltransferase 2): (hypoplastic) pomt2<zf3886/zf3886> (AB/TU) ZDB-PUB-221212-6
- srpk3 (SRSF protein kinase 3): (decreased size) srpk3<ck243b/ck243b> ZDB-PUB-240730-17; (decreased size) srpk3<ck243a/ck243a> ZDB-PUB-240730-17
- znf536 (zinc finger protein 536): (myelin sheath spatial pattern) znf536<ck109a/ck109a>; ck1Tg ZDB-PUB-240209-9; (decreased distribution) znf536<ck109a/ck109a> ZDB-PUB-240209-9; (decreased area) znf536<ck109a/ck109a> ZDB-PUB-240209-9; 1 more

Further genes annotated to more specific terms (25):
ankk1 arl13b atg4da atxn7 cfdp1 chmp1a col4a5 col4a6 dab1a gjd2b gle1 ift54 klf8 nop56 npc1 polr3b prmt8b reln sacs sil1 snx14 stub1 vldlr vps41 znhit3
